GO term: arylsulfatase activity
Species: Aspergillus nidulans FGSC A4
Database: Gene Ontology annotations
Description: Catalysis of the reaction: a phenol sulfate + H2O = a phenol + sulfate.
Identifier: GO:0004065
Synonyms: arylsulphatase activity
Parent terms: is a sulfuric ester hydrolase activity
Aspect: molecular function
Evidence codes: IBA biological aspect of ancestor; IEA electronic annotation

Genes annotated directly (5):
- ANIA_06847 (arylsulfatase): enables, IBA
- ANIA_07229 (sulfatase domain protein): enables, IBA
- ANIA_07634 (sulfatase family protein): enables, IEA
- ANIA_08341 (sulfatase family protein): enables, IEA
- ANIA_11149 (sulfatase family protein): enables, IEA
